FGD2 (Homo sapiens): relations recorded in curated interaction databases

FGD2 interacts with ARHGAP18 (IntAct/BioGRID) [PMID 32203420]; CAND1 (BioGRID) [PMID 32203420]; CDC42 (BioGRID) [PMID 32203420]; CSTA (BioGRID) [PMID 32203420]; HMGN1 (BioGRID) [PMID 32203420]; HMGN3 (BioGRID) [PMID 32203420]; HMGN5 (BioGRID) [PMID 32203420]; HP1BP3 (BioGRID) [PMID 32203420]; KLHL12 (IntAct/BioGRID) [PMID 25416956]; MCM6 (BioGRID) [PMID 32203420]; MRPS28 (BioGRID) [PMID 32203420]; MRPS35 (IntAct) [PMID 32203420]; PIK3R1 (BioGRID) [PMID 32203420]; PKP2 (IntAct/BioGRID) [PMID 32203420]; PLEKHG4 (IntAct/BioGRID) [PMID 32296183]; RBM15 (BioGRID) [PMID 32203420]; RNPS1 (IntAct) [PMID 17353931]; RPRM (IntAct/BioGRID) [PMID 32296183]; RPS27L (BioGRID) [PMID 32203420]; SDF2L1 (BioGRID) [PMID 32203420]; TCERG1 (IntAct/BioGRID) [PMID 32203420]; TMEM239 (IntAct/BioGRID) [PMID 25416956]; TMEM263 (IntAct/BioGRID) [PMID 32203420]; UBC (BioGRID) [PMID 16196087].